Compound: PD089378
Species: Homo sapiens
Database: Probes & Drugs

Targets (5):
- SLC6A4 (solute carrier family 6 member 4): cellular pActivity 8.1
- SLC6A2 (solute carrier family 6 member 2): cellular pActivity 7.52
- SLC6A3 (solute carrier family 6 member 3): cellular pActivity 5.48
- CYP2D6 (cytochrome P450 family 2 subfamily D member 6 (gene/pseudogene)): biochemical pActivity 5.31
- KCNH2 (potassium voltage-gated channel subfamily H member 2): biochemical pActivity 4.9
